Organism: Homo sapiens
Source: Harmonizome dataset COSMIC Cell Line Gene CNV Profiles
Set type: cell line
Association: gene-cell line associations by copy number variation of gene across cell lines
Measurement: copy number variation by microarray

High copy number (8):
TTI2, POFUT3, RNF122, MAK16, NRG1, DUSP26, LOC100130964, ADAM18

Low copy number (34):
- BMPR1B (bone morphogenetic protein receptor type 1B)
- PDHA2 (pyruvate dehydrogenase E1 subunit alpha 2)
- UNC5C (unc-5 netrin receptor C)
- MIR222 (microRNA 222)
- MIR221 (microRNA 221)
- LOC392452
- HUWE1 (HECT, UBA and WWE domain containing E3 ubiquitin protein ligase 1)
- ZNF674 (zinc finger protein 674)
- KRABD4 (KRAB domain containing 4)
- CHST7 (carbohydrate sulfotransferase 7)
- ZNF674-AS1 (ZNF674 antisense RNA 1)
- LINC01545 (long independently transcribed non-coding RNA 1545)
- SLC9A7 (solute carrier family 9 member A7)
- RP2 (RP2 activator of ARL3 GTPase)
- DIPK2B (divergent protein kinase domain 2B)
- KDM6A (lysine demethylase 6A)
- OR51A4 (olfactory receptor family 51 subfamily A member 4)
- PDE4D (phosphodiesterase 4D)
- DEFB4A (defensin beta 4A)
- FAM90A7 (family with sequence similarity 90 member A7)
- DEFB107B (defensin beta 107B)
- FAM90A10 (family with sequence similarity 90 member A10)
- SPAG11A (sperm associated antigen 11A)
- EEF1DP3 (eukaryotic translation elongation factor 1 delta pseudogene 3)
- DEFB107A (defensin beta 107A)
- DEFB105A (defensin beta 105A)
- ZNF705B (zinc finger protein 705B)
- DEFB4B (defensin beta 4B)
- DEFB104B (defensin beta 104B)
- SPAG11B (sperm associated antigen 11B)
- DEFB106A (defensin beta 106A)
- DEFB103A (defensin beta 103A)
- CES1P1 (carboxylesterase 1 pseudogene 1)
- BTNL3 (butyrophilin like 3)

Gene set: SAT
cell line derived from -666 (Catalogue of Somatic Mutations In Cancer)
